# QKI

Organism: Homo sapiens
Source: miEAA, NPInter precursor

microRNAs (5):
hsa-mir-137, hsa-mir-148a, hsa-mir-148b, hsa-mir-222, hsa-mir-4720
